GO term: septin cytoskeleton organization
Species: Rattus norvegicus
Database: Gene Ontology annotations
Description: A process that is carried out at the cellular level which results in the assembly, arrangement of constituent parts, or disassembly of cytoskeletal structures comprising septin complexes and their associated proteins.
Identifier: GO:0032185
Synonyms: septin cytoskeleton organisation
Parent terms: is a cytoskeleton organization
Child terms with annotated genes: septin ring organization (3)
Aspect: biological process
Evidence codes: IEA electronic annotation; ISO sequence orthology; ISS sequence or structural similarity

Genes annotated directly (4):
- Wdpcp (WD repeat containing planar cell polarity effector): involved in, ISS
- Lrch3 (leucine rich repeats and calponin homology domain containing 3): involved in, IEA; ISO
- Dchs1 (dachsous cadherin-related 1): acts upstream of or within, ISO
- Septin9 (septin 9): acts upstream of or within, ISO

Further genes annotated to more specific terms (3):
- Anlnl1 (anillin, actin binding protein-like 1)
- Septin12 (septin 12)
- Rtkn (rhotekin)
